Organism: Mus musculus
Source: singleCellBase
Tissue: Heart

Markers, PMID 29449267 (2):
- Sox17 (SRY (sex determining region Y)-box 17)
- Stmn2 (stathmin-like 2)

Markers, PMID 29449267 (2):
Cd300lg, Ramp3

Markers, PMID 29449267 (2):
Emcn, Vwf

Markers, PMID 29449267 (2):
Mmrn1, Flt4

Markers, PMID 29545365 (4):
- Cd3g (CD3 antigen, gamma polypeptide)
- Cxcr6 (C-X-C motif chemokine receptor 6)
- Icos (inducible T cell co-stimulator)
- Il7r (interleukin 7 receptor)

Markers, PMID 29545365 (3):
Cd8a Cd8b1 Nkg7

Markers, PMID 30912746 (1):
- NA

Markers, PMID 30912746 (1):
NA

Markers, PMID 30912746 (2):
- Cd4 (CD4 antigen)
- Lef1 (lymphoid enhancer binding factor 1)

Markers, PMID 30912746 (3):
Mgl2 Cbr2 Folr2

Markers, PMID 30912746 (5):
- Cxcl10 (C-X-C motif chemokine ligand 10)
- Ifi47 (interferon gamma inducible protein 47)
- Ifit3 (interferon-induced protein with tetratricopeptide repeats 3)
- Rsad2 (radical S-adenosyl methionine domain containing 2)
- Ifit1 (interferon-induced protein with tetratricopeptide repeats 1)

Markers, PMID 30912746 (5):
Lcn2 G0s2 Wfdc21 Retnlg Pglyrp1

Markers, PMID 30912746 (2):
- Ear2 (eosinophil-associated, ribonuclease A family, member 2)
- Eno3 Itgal Ace

Markers, PMID 30912746 (1):
Saa3 Ltc4s

Cell type: NA, Heart
Subtypes: EC1, arteriole; EC2, capillary; EC3, venule; EC4, lymphatics; CXCR6+ T cells; CD8+ T cells; Bmx, Sema3g, Efnb2, Sox17, Hey1; Nr2f2, Vwf; TC2- Cd4; MAC-TR; MAC-IFNIC; MAC6; MAC7; MAC8
Papers: Single-Cell Transcriptome Analyses Reveal Endothelial cells Heterogeneity in Tumors and Changes following Antiangiogenic Treatment | Single-Cell RNA-Seq Reveals the Transcriptional Landscape and Heterogeneity of Aortic Macrophages in Murine Atherosclerosis | Single-cell expression profiling reveals dynamic flux of cardiac stromal, vascular and immune cells in health and injury
